microRNA set: Ischemic heart disease
Species: Homo sapiens
Database: miEAA, MNDR precursor

microRNAs (4):
hsa-mir-34a, hsa-let-7b, hsa-mir-144, hsa-mir-451a
